Organism: Homo sapiens
Source: Gene Ontology annotations
Aspect: molecular function
Evidence codes: EXP inferred from experiment; IBA biological aspect of ancestor; IDA direct assay; IEA electronic annotation; IMP mutant phenotype; ISS sequence or structural similarity

Genes annotated directly (5):
- KDM5A (lysine demethylase 5A): enables, IDA PMID:18270511; IEA; IBA
- KDM5C (lysine demethylase 5C): enables, EXP PMID:26645689; IEA; IBA
- KDM5D (lysine demethylase 5D): enables, IEA; IBA
- KDM5B (lysine demethylase 5B): enables, IDA PMID:20228790; IMP PMID:20403335; IEA; IBA
- RIOX1 (ribosomal oxygenase 1): enables, ISS; IEA

GO term: histone H3K4me/H3K4me2/H3K4me3 demethylase activity
Catalysis of the removal of a methyl group from a tri, a di or a monomethyl-lysine residue at position 4 of the histone H3 protein. This is a dioxygenase reaction that is dependent on Fe(II) and 2-oxoglutarate.
Identifier: GO:0034647
Synonyms: histone demethylase activity (H3-K4-me3 specific); histone demethylase activity (H3-trimethyl-K4 specific); histone H3-tri/di/monomethyl-lysine-4 demethylase activity
Parent terms: is a 2-oxoglutarate-dependent dioxygenase activity; is a histone H3K4 demethylase activity
